# nuclease

Organism: Homo sapiens
Source: Harmonizome dataset GeneRIF Biological Term Annotations
Set type: biological term
Association: gene-biological term associations from literature-supported statements describing functions of genes
Measurement: association by literature curation

Genes (48):
- ABCB1 (ATP binding cassette subfamily B member 1)
- APEX1 (apurinic/apyrimidinic endodeoxyribonuclease 1)
- APEX2 (apurinic/apyrimidinic endodeoxyribonuclease 2)
- BRCA1 (BRCA1 DNA repair associated)
- BRIP1 (BRCA1 interacting DNA helicase 1)
- CNOT6L (CCR4-NOT transcription complex subunit 6 like)
- DCLRE1B (DNA cross-link repair 1B)
- DCLRE1C (DNA cross-link repair 1C)
- DFFB (DNA fragmentation factor subunit beta)
- DICER1 (dicer 1, ribonuclease III)
- DROSHA (drosha ribonuclease III)
- EIF4B (eukaryotic translation initiation factor 4B)
- EIF4H (eukaryotic translation initiation factor 4H)
- EME1 (essential meiotic structure-specific endonuclease 1)
- ENDOG (endonuclease G)
- ERCC1 (ERCC excision repair 1, endonuclease non-catalytic subunit)
- ERCC2 (ERCC excision repair 2, TFIIH core complex helicase subunit)
- ERCC4 (ERCC excision repair 4, endonuclease catalytic subunit)
- ERI1 (exoribonuclease 1)
- FAN1 (FANCD2 and FANCI associated nuclease 1)
- FANCM (FA complementation group M)
- FEN1 (flap structure-specific endonuclease 1)
- HNRNPA1 (heterogeneous nuclear ribonucleoprotein A1)
- HOXD11 (homeobox D11)
- HOXD12 (homeobox D12)
- HTN3 (histatin 3)
- KRAS (KRas proto-oncogene, GTPase)
- MRE11 (MRE11 double strand break repair nuclease)
- MUS81 (MUS81 structure-specific endonuclease subunit)
- MYC (MYC proto-oncogene, bHLH transcription factor)
- NBN (nibrin)
- NME1 (NME/NM23 nucleoside diphosphate kinase 1)
- PABPC1 (poly(A) binding protein cytoplasmic 1)
- PARN (poly(A)-specific ribonuclease)
- PAXIP1 (PAX interacting protein 1)
- PDGFA (platelet derived growth factor subunit A)
- PRKDC (protein kinase, DNA-activated, catalytic subunit)
- RAD51 (RAD51 recombinase)
- SAMHD1 (SAM and HD domain containing deoxynucleoside triphosphate triphosphohydrolase 1)
- SLX4 (SLX4 structure-specific endonuclease subunit)
- TERF2 (telomeric repeat binding factor 2)
- TOP2A (DNA topoisomerase II alpha)
- TOP2B (DNA topoisomerase II beta)
- UIMC1 (ubiquitin interaction motif containing 1)
- WRN (WRN RecQ like helicase)
- XRCC1 (X-ray repair cross complementing 1)
- XRCC3 (X-ray repair cross complementing 3)
- YBX1 (Y-box binding protein 1)
